Organism: Homo sapiens
Source: miEAA, GO Annotations indirect mature

microRNAs (50):
hsa-let-7b-5p, hsa-miR-101-3p, hsa-miR-124-3p, hsa-miR-1277-5p, hsa-miR-128-3p, hsa-miR-132-3p, hsa-miR-135a-5p, hsa-miR-137-3p, hsa-miR-138-5p, hsa-miR-139-5p, hsa-miR-142-3p, hsa-miR-143-3p, hsa-miR-144-3p, hsa-miR-144-5p, hsa-miR-146a-5p, hsa-miR-16-5p, hsa-miR-181a-5p, hsa-miR-190a-3p, hsa-miR-199a-3p, hsa-miR-199a-5p, hsa-miR-200b-3p, hsa-miR-200c-3p, hsa-miR-203a-3p, hsa-miR-204-5p, hsa-miR-26a-5p,
hsa-miR-26b-5p, hsa-miR-30a-5p, hsa-miR-30b-5p, hsa-miR-30c-5p, hsa-miR-30d-5p, hsa-miR-30e-5p, hsa-miR-335-5p, hsa-miR-379-3p, hsa-miR-380-3p, hsa-miR-411-3p, hsa-miR-4455, hsa-miR-4495, hsa-miR-4789-5p, hsa-miR-5007-3p, hsa-miR-5011-5p, hsa-miR-511-3p, hsa-miR-515-5p, hsa-miR-519d-5p, hsa-miR-519e-5p, hsa-miR-558, hsa-miR-5695, hsa-miR-574-5p, hsa-miR-589-5p, hsa-miR-625-3p, hsa-miR-6867-5p

microRNA set: positive regulation of fibroblast growth factor production (GO:0090271)
